# Hoxa13

Organism: Mus musculus (genes given as human orthologs)
Source: Harmonizome dataset JASPAR Predicted Mouse Transcription Factor Targets 2025
Set type: transcription factor
Association: target gene-transcription factor associations predicted using known transcription factor binding site motifs
Measurement: association by computational motif search

homeobox A13. In vertebrates, the genes encoding the class of transcription factors called homeobox genes are found in clusters named A, B, C, and D on four separate chromosomes. Expression of these proteins is spatially and temporally regulated during embryonic development. This gene is part of the A cluster on chromosome 7 and encodes a DNA-binding transcription factor which may regulate gene expression, morphogenesis, and differentiation. Expansion of a polyalanine tract in the encoded protein can cause hand-foot-uterus syndrome, also known as hand-foot-genital syndrome. [provided by RefSeq, Jul 2008] (NCBI Entrez Gene Database, 3209)

Genes (2500):
SYCP3, SPIN2B, PRAMEF7, VN1R5, OR5P2, ZNF34, PRL, OR8K3, OR4C15, IFNA7, OR4A16, ALYREF, OR5B3, TAS2R14, DEFA6, OR8G5, MRGPRX1, OR4B1, OR14C36, CYP3A5, KLRC1, OR5H15, TAS2R10, OR2AG2, SSX4B,
CLDN34, SPOP, KLK1, H2AL3, OR10AG1, SLC22A9, OR5AC2, OR8H3, CSTA, MSANTD5, CWC22, PCDHB5, AADACL4, MRPL32, OR14A2, SLCO1A2, FPR2, PSMA2, CLEC2D, OR2T5, RBMY1D, OR7G2, SERPINA3, CCL21, HSD3B1,
LY6S, SERPINB9, LOC107987479, OR7E24, OR4F17, RPL29, KRTAP4-3, PRSS2, OR5K4, LINC02610, SIRPB1, VN1R4, SULT2A1, OR4C46, GZMB, OR5W2, CYP4F12, OR52R1, OR5K3, CHIA, OR4C11, EIF1AY, CES2, SSR2, ENDOD1,
ZNF429, OR2AJ1, MNDA, SPINK9, OR5T2, POTEA, ZNF233, OR10H2, PRR23B, CMC4, NLRP9, OR2AK2, C1QTNF1, MAGEA10, PAM16, OR5AL1, OR5M3, RAB4A-AS1, H2BC13, TAS2R13, PLSCR1, NLRP4, AKR1B10, OR5L1, OR8D2,
LY6G5C, PCDHA9, OR8B3, OR7A17, KRTAP10-11, SPATA31F1, GHR, OR6C70, GLO1, KHDC1L, OR4S2, HAVCR1, PHF11, TAS2R46, ANKRD37, MAPK14, DEFB136, CRISP3, OR2Y1, GP6, H4C15, TRIM58, MAGEC3, PSMD14, BBS1,
CES1, OR5M11, RINT1, CPSF6, OR10Q1, SND1, OR51F1, OR10W1, SLFN12L, KRTAP13-3, OR56A3, OR2W1, KRTAP4-5, GBP6, TUBA3C, OR2A14, BCL11B, OR5D18, RGS18, CHCHD4, CYP4B1, SUSD6, MRPL16, TRIM5, GGT5,
H2AB2, OR10D3, OR2H1, ZNF775, LPA, OR7G1, BPNT1, MAP2K5-DT, OR4K15, GCNT1, MPC1L, VXN, AGXT, POLR3E, ZNF724, PCDHB4, SLC38A1, CCDC73, OR11H7, FAM9B, CLEC4C, PCDHA5, OR5D3, ABCC9, OR10A3,
OR4X2, CREBZF, TRIM10, OR9K2, FAM117B, SLC25A38, DDX18, MED12, DDB2, OR5T3, OR52A5, BANK1, CAPZA1, UGT1A7, TAF9, PZP, IFI35, SLC48A1, ZRANB2, MSRB2, H2BC4, GLIPR1L1, ACTL6B, TMEM128, OR5P3,
OR6C76, AURKAIP1, DSCAM, CLEC9A, RAB18, RLIG1, PPT1, KCTD1, OR6C1, BACE1, SNCA, CFAP126, OR6C3, OR4C12, RPL38, ACOT1, SKIDA1, EXOSC4, TFEC, MBOAT4, ELL2, OR56B1, OR5C1, IL6ST-DT, RNASE3,
OR5AN1, RPL15, CYLC1, STK24, RSRC2, OR56A4, OR4A47, TMPRSS15, OR8I2, S100A9, OR2J2, OR7D4, FBXW12, PCDHA4, TLR4, RFXANK, CTPS2, UBR3, OMD, OR56B2, SERPINB3, OR4E1, OR8U3, OR5M9, SERPINB13,
ABCA6, OR52N4, MRPL13, CCDC188, LGI2, HAPLN1, RASGRF2, OR11G2, GAL3ST3, RAD21L1, PCDHGB1, ZSCAN25, KDELR2, FAM177A1, TSLP, GOLT1A, ZC3HC1, TMPPE, GLB1, TENM4, NXT2, ADH7, KLRB1, FMO4, FBXO43,
ACOD1, OR8D1, MCM7, KIR2DL4, ACAD10, KCNH8, FUNDC2, EIF4A3, SMIM40, ZNF780A, ZPLD1, PGGHG, KLB, SLC26A8, OR3A1, TMEM236, ZNF845, OCEL1, REG1B, PCDHB9, TBX22, PSD3, SCRN2, FRAT1, YIPF7,
ZNF121, KBTBD6, RAD17, LIPC, OR1B1, FAM131C, OR9I1, PPP6R2, KBTBD7, DMTF1, CDC14A, ARHGAP6, CAV3, LMAN1, OGFRL1, ZNF384, UGT2A1, IPMK, OR51B6, CUL5, CMTM6, MMP1, CTAG1B, FYN, OR10X1,
ABCB1, PNISR, PTDSS2, PIGU, CABS1, TMEM39A, RHBDF2, PRKCSH, CEP128, MMRN1, BRCC3, TYMS, USP2, GET1, EPGN, PLPPR2, OR8K5, RDH16, GFM2, NSA2, CSTF2T, CNOT6, DDX39A, ATP6V1E1, PSMC6,
APOBEC3H, WSCD2, MGAM2, BIRC2, OR2A12, TROAP, MCOLN1, DYNLT5, GRK2, CEP78, WFDC11, FABP1, LY6L, PAPPA, DKK1, VPS36, POLR1B, EVI5, TRIM26, ELAPOR2, OR8G3, PMEL, CD300LF, SELENBP1, OR10G9,
SCAF1, RNF128, OR5K2, CNEP1R1, TMCO2, NUTF2, POFUT3, NIPSNAP3A, RBM19, RESF1, OR2T7, PCDHA11, DYNLT1, CKAP5, HMGCLL1, RASA4B, OR12D3, GTF2E2, CAPZA2, OR4C16, ACTBL2, H2AC4, OR2W3, MRPS35, KRR1,
MPRIP, PLAC8, PALM2AKAP2, SLC19A1, SPATA4, CYP2A7, SEMG2, MARCKS, APOBEC1, A1CF, DGKB, PDHX, OR51B4, TAGAP, GPRC5D, PHKG1, STRIT1, BRD8, KIF20A, AOC1, ZNF397, DNAAF3, PCDHGB7, OR10A4, TNFRSF11B,
CEACAM21, PCDHA2, LGALS3, FAM151B, TRDN, SF3A3, PXDN, IFIT3, BORCS8, MUC20, NUP160, GMNC, ASCC1, SERPINB6, WNK3, COPS2, ZBTB17, SOSTDC1, LZTR1, CFHR1, RBMS2, TMEM167A, ING3, OR6C6, SERPINB1,
COX15, CUTC, NDEL1, OTOGL, ATP5MC2, DCUN1D1, CYCS, CD36, BPIFA1, ENTPD4, TRIM6-TRIM34, KCNMB3, MPZ, CPVL, MMP27, CENPC, GPR149, INPP4A, NCR1, TDRD12, CBLN2, RP9, DNAH7, OR8B12, CXCR5,
OR4K2, PRODH2, SREK1IP1, FBXO17, BMP5, MKRN2, PRORP, NBDY, ACSM3, MDH1B, MYNN, ODAD3, SLC9C2, PI4K2B, OASL, TPD52L2, GKN1, TOP1, SLC29A1, COX7B2, FABP2, SYNPO2, MOGAT2, SLC4A1AP, ZNF383,
LOC112694756, NIPAL1, KLRK1, CELA3A, CHORDC1, RIOX2, VTN, MLLT10, ADGRG4, ZFYVE27, OR2L13, LNX1, RARB, RXFP1, ZNF892, PPBP, CSN1S1, PPAN-P2RY11, ELP3, RHOBTB1, MAPRE2, RRS1, MAGEB18, TAFA2, OR5A2,
XBP1, GLIPR1L2, DEFB116, AKT2, FANCI, OR4D10, SPINK7, BDP1, MYO1E, DPPA3, PDIA6, PCDHGA11, OR4F29, RWDD3, OR2F2, TMPRSS11D, PLXNA2, ERCC5, BRMS1L, MDC1, PLA1A, SELENON, KISS1, METRN, SLC6A5,
DYNLRB1, DNPH1, SETD1B, SMPDL3A, IRF2BP1, OXGR1, GINM1, RTL3, PRR11, CYB5A, EML1, DNAH8, RPF1, CMTR1, ITGBL1, OR14J1, RAP2B, CCDC107, TGM7, CXCL10, OR51I1, OR2A1, C5, OR2V2, SMIM26,
SLC1A7, DPEP2NB, RYK, SEC23A, OGN, ENAM, SERPINB7, BAAT, FUCA1, DUSP28, KIAA1210, DCP2, GHRH, TDO2, CASP12, MINDY4B, OR13A1, PTPRB, WDR62, DNAH14, LGMN, CETN3, LCLAT1, OR5AS1, NOP58,
PSMB7, TGFBRAP1, DCX, FBN1, RNGTT, PCYT1B, HEMK2, HOXC12, ATOSA, UPRT, SOAT1, KDM5D, SPMIP5, MMP25, CYB5R1, SRP19, DTHD1, FRMD7, MTHFD2, KAT6B, MBIP, PGM5, SCAMP2, EPHB3, CST9L,
OR13G1, OLA1, MRPS34, COL4A5, COPS3, OR2AP1, PYGB, ARHGEF26, TMEM232, MDM4, ATG13, SLCO1B1, ZBTB20, ZSCAN22, PRSS21, PSMA8, SLC25A42, EIF2AK3, MUSK, SAR1B, SEC24A, HMGCS1, TYRP1, ARPC2, CLEC10A,
LSMEM1, ANAPC5, NICN1, PLPPR3, OR5M1, WDR44, PHF6, LARP7, PHEX, NTRK3, RALYL, F8, ZC3H3, MAP7, MC2R, SPATA31H1, TP63, ARHGAP29, CD79A, PPP1R15B, COL13A1, R3HDM2, CNRIP1, RIPK2, CACNB3,
POLN, HAUS3, SUMF1, HEATR5A, VEGFD, ST8SIA4, KIF2C, CCDC66, ERMAP, CDH19, LIPT2, DDX11, DMAC2, HMGXB4, MMP12, SPAG7, DYNC2I1, FYB2, TAS2R42, ANXA13, FOXN3, OSTN, NUPR2, SLC9B2, SCLY,
HSPB1, CDC5L, GADD45GIP1, GALM, MDFIC2, CTSE, SCIN, POGLUT2, LRR1, APOL3, MPZL1, RRAD, BRIX1, CDCA8, CES3, ARPC1B, SYSRN, GPR21, ACCSL, CYP4F2, RHOG, KTI12, EYA1, DEFB107A, TAF5,
RTRAF, ACTL6A, ANKUB1, PKMYT1, GRXCR2, FAM13C, UBE2U, ACOT9, VDR, TNFRSF10D, MLKL, GSTM1, PCDH20, ECI1, SLC30A3, OR8D4, MPZL3, SACK1C, SERPINB11, TRIM43B, PLEKHN1, OR10H3, VBP1, GBP4, RAMP2,
SPINK14, KRTAP4-1, CTSS, UNC93B1, ARPC3, RAET1E, CLRN2, PTRH2, NHLH2, TMEM179, GLRA3, EXOC3, MBNL1, CTSA, GRIPAP1, COX8A, PSMD4, DEFB105B, CCDC200, TFB1M, GPN1, FAM221B, ARID4A, GSDMA, RILPL2,
PECAM1, EML6, DHX16, CALN1, ARFGAP1, EIF5, DRC9, ARID5B, CFAP107, KLRG1, CYP4V2, CCL8, DNAJA1, TEDDM1, NDC1, ZNF23, TNKS2, YIF1B, BRINP3, SEMA6A, OR1J4, DNA2, MRPS2, OR8B8, POU2F3,
MSN, CKAP2, ARMC12, OR5I1, CEBPZ, TSACC, CCT3, BLOC1S4, MYO5C, OR2I1, BUB1, NME7, GTF2IRD2B, AKAP5, OR52E4, DCN, EXOSC9, DMRTA1, HEXA, PLN, ALDH7A1, ATP6V1H, RGS20, OTOR, RPL27,
TAL1, PCDHA8, BOD1L2, KRT33A, OR51V1, SAP30BP, RECQL5, PCP4, CT45A10, CLRN1, OPN5, NUF2, PIK3CG, DNAJC17, ZFYVE19, LMNB1, NLRP14, ROS1, FKBP5, PRX, KIAA1549, CHCHD2, NODAL, COX6A1, TCF7L2,
SOAT2, RNF103-CHMP3, LTN1, CLEC4M, CDK18, PLSCR4, MANSC1, OR51Q1, TMEM116, TSHB, NEUROD2, UBXN2B, TRIM38, PCDHB15, C3AR1, UNG, OR2A4, ZNF608, HPGD, COG3, WNT8A, LOC105378220, CHIT1, MICU3, MAGEB16,
SECISBP2, PLPP6, FLT4, OSR1, CCR1, OR6C65, BTBD10, SF3B5, ZBBX, JMJD1C, PCDHGB2, GPATCH3, TMEM192, METTL14, SCG2, FAR2, CLINT1, RPL28, GATB, PSMB2, ANAPC1, THOC2, KCTD4, DNAI2, BFAR,
PLET1, PCDHB2, SPON1, EQTN, MTO1, FBXO47, PHKA2, STK4, FSBP, YJU2, C4BPA, SEPSECS, GJE1, STRC, TAF1A, HMMR, SAMD9L, CDK5RAP1, FOXK1, STEAP3, IL1RAPL1, DPY30, IRGM, KRTAP4-12, IFNGR1,
ARAP2, ZSWIM8, KLHL8, PCDHGA5, FARSA, ITGB6, FGF13, OR6C2, ALDH3B2, OR6B3, LIPM, TM4SF19, TRAT1, UQCRH, PSMC3, TREM2, SHOC1, TMEM52, UBL5, TMEM35B, MTAP, ERRFI1, KLHDC8B, KLHL24, RAD18,
NUPR1, ATP23, IL33, PRR32, DYNLT2B, DUSP21, RASGRP4, HEPH, ARTN, VPS72, CD300LG, C1R, ZNF426, NEDD1, CEP250, AP1B1, HSD17B3, GIMAP6, HCFC2, RPLP2, LRRC19, FZR1, PPARG, OR2D2, ZNF541,
CUL9, KRTAP3-3, ARSJ, XCL1, RAPGEF5, ANXA10, C1S, CTLA4, SUCNR1, KERA, DRC8, DMAP1, ELOC, CATSPERH, OR2A5, OR52B2, CHRM2, LPIN2, SPAG5, UGT1A6, TMEM117, GAPVD1, CROT, PIK3C3, UFSP2,
CFAP96, SLC22A14, IRF2, H2AP, MED23, SIMC1, PPM1B, ILF2, FAM81B, FGF10, SULF1, COPB2, SHISA5, COLQ, GCFC2, C4A, NUDT19, BCL2A1, PPY, ARL5B, DUX4, SHISA3, CLDN16, DRC11L, NNT,
KXD1, FKBP8, MFAP5, GSDME, BRF2, NAPG, PLAC1, RPTN, HEBP1, FAM234B, COPG1, OR4A15, CCDC28A, PUS10, SPAM1, OR1S2, GDAP1L1, TOR1AIP2, GUCY2C, ZNF317, ZNF146, DHDDS, SLTM, KLHDC9, POLR1A,
PKHD1, PRR15, ADCY8, TMIGD1, AGR2, TOP2A, ENY2, GDI1, MRPL40, SLC25A2, PTCD3, CDC45, AGMO, MMP7, DNMT3B, OR6S1, SELPLG, SLCO1C1, DYNC1I2, GPSM2, AKAP13, PMP22, PRNP, PDZD2, RHAG,
TASP1, ZZZ3, OR10J5, MS4A8, EXO1, LIN9, CLDN17, CERS1, RHOT2, CTRB1, OR4P4, SNRPD2, OPLAH, CPNE9, TBC1D32, WDR20, PER1, ZC2HC1C, INSIG2, LNX2, KPNA1, ATG4A, LONP2, GAST, COLEC12,
SULT1C4, CLDN8, SOX6, SERBP1, TUT1, TEX28, FYB1, ZNF519, CNBD2, ZNF174, DNTTIP2, INTS13, ZKSCAN7, CHAF1A, SYP, BBS4, UFD1, TMEM62, XRN2, UPF3A, OR10C1, ANKRD54, PMCH, RPTOR, ATP5MK,
PDZD9, ABCC2, HORMAD2, PTH2R, BTN1A1, PLAU, ST3GAL4, SERAC1, IQCF1, PCBP2, RBM6, PBDC1, GSTK1, ABAT, TIMM10, HAO2, OR4N5, CHCHD6, RHBDD2, TBC1D21, CES4A, MROH7, IBSP, SOCS6, SRGAP1,
LRRTM4, ECI2, H2BW1, ZNF8, EID2, GPLD1, OR51M1, ANAPC7, KCTD18, IMPG2, AP4E1, MS4A6A, FARSB, IDH3A, HM13, MTPAP, SLC6A9, STEAP4, H3-4, SMARCA4, MED24, BOLA1, H2AC21, SARS2, OR10G6,
L3MBTL1, OXNAD1, EMC2, AP2M1, IRAG2, GPX4, MRPL11, PMAIP1, ATP6V1B2, GJA10, GREB1, UBQLNL, SP8, CSRP1, ADAM7, MRPL1, IMPA1, CNGA1, HOMER1, TRIM68, CPAMD8, MS4A5, RAB38, PEX19, SGCZ,
S100Z, ELMOD2, PCNX1, TREML1, FBXW9, PASD1, HARBI1, ACOT13, ANGPTL1, ZCCHC13, TK2, CCDC172, CATSPER3, MANBAL, TCERG1, OR1N1, LYRM2, MARS1, CRNN, CDK14, PMS1, ORMDL1, FLG2, NR5A2, POT1,
SOD1, SRSF1, OVGP1, OR6N1, ZCWPW2, CHCHD5, DES, GIMAP1, OR51A7, OR6C74, MPHOSPH8, BHMT, HEMGN, RNF113A, KNTC1, H3C13, GABARAPL1, TRAIP, MBLAC1, SMIM18, ANXA4, RACGAP1, CDH12, IFT56, HMGCR,
OR10G3, CDC6, RRAGC, ERBB4, OR9H1, POLDIP3, CTR9, TMEM260, RBFA, MYO5B, PPP1R2B, NUP210L, ZNF274, MCMDC2, EXT1, RIOK2, TRMU, TERF2, DCAF11, ZNF213, ECD, FAM149B1, ALKAL1, GMPS, WDR75,
DUSP12, ITGB4, CAPN13, KIAA2013, MS4A4E, PFDN4, WDHD1, SOCS4, CD53, ISX, ABCG2, ZW10, UXT, DROSHA, AGL, CSMD3, REM1, SZT2, MED8, MIPEP, WDR24, TM4SF4, SLC25A26, CTNND1, HBE1,
CNNM3, RDH14, ASGR2, ADCY5, RMP64, FMNL3, PLA2G4A, HOPX, PIGG, H2BC14, CRYBB1, MYEF2, TMEM126A, RPE65, FGL1, AGA, CIMIP2A, ZNF148, CASTOR1, IRF5, PPP1R3A, FAIM, BRIP1, EIF3J, NIF3L1,
AKT1S1, TFAM, SNAPC4, SNRPN, OR2T1, CLRN3, NLRP10, UTP25, LAIR1, VWC2, OR56B4, TMC2, SMAD5, TAF7, TRAF3IP2, ZSCAN5B, TCEAL9, MRPL4, ZMYM6, UBA5, ACAD11, GLOD4, RASSF4, MRM3, METTL26,
PIR, SERPINI2, ZNF420, AMBN, PATL1, NDUFAF7, PHGDH, HAPLN2, SAMSN1, DEFB130B, KRTAP29-1, CCL23, GPR141, MRPS21, MCEMP1, CCDC68, LIPH, TTF1, DEPDC1, KIF18A, METTL15, UBE2V2, WEE2, ADAD2, KLHL31,
DNM1L, CCDC174, RSPH4A, OR5B12, ANKRD65, TAC4, KBTBD8, ANKRD40, ACTRT1, DNAAF6, IL10RB, OR6X1, SIPA1L2, RPS19BP1, PCYT1A, MUC19, TXNDC8, POPDC3, ZNF623, DNAJB2, KCNE1, FUT8, MIPOL1, SFT2D3, HMGCS2,
PCBD1, SULT1B1, LRRC58, EML4, OLIG3, ST13, MIGA1, MTCL3, DLC1, EIF2D, NLRP6, SLX9, CDH10, RTN2, PNKP, CCR3, MICU1, DGAT2L6, CLTA, FAM222B, ERP27, CXCR1, SYNGR1, PROSER3, NVL,
TLR6, PREX2, FBXO34, LYVE1, TMPRSS11F, CFAP20DC, MC3R, KCNA7, MED10, HSPE1, SEC24C, ADAM29, DYTN, HEATR3, OR4K1, TAS2R39, KPRP, KCNJ1, SCAND3, AIDA, CNGA4, DRD3, TET1, ERAP1, MRPL44,
WDFY1, PSMB8, DNASE2B, TMC3, DEFB125, PNPLA2, OR5M8, N4BP2L1, CCNH, FRMD4A, PSEN2, CIITA, CHD9, MYH8, LRP11, GPM6A, ZPBP2, MRNIP, LIG4, ABHD13, B3GALT2, ALPK3, RABIF, ANTXRL, OR5AR1,
ARHGEF33, ATF4, SWSAP1, NDUFB2, MEF2B, OR13C3, CPEB4, GRIN3B, FAM171A1, CCDC25, ABHD16A, SIRAL2, L3MBTL4, RPGRIP1, IL33R, SLCO6A1, CENPA, DDX59, TMEM156, PCDHGA10, EXD2, MGAT4C, SLC25A19, RAG2, ABCB5,
ZNF282, HNRNPC, PNMA8A, PATL2, TERB2, LBX2, H1-1, PLPP3, TEX13D, SLITRK6, CSNK2A2IP, DIS3L2, RBM44, NSUN3, FLRT2, DOHH, IFNAR2, RND3, CD320, ORAI1, PHYHIPL, PKHD1L1, SERPINB2, POLR3C, RNF115,
RPAP1, RPL6, PIAS1, TBC1D7, ANKS4B, REG1A, DTD2, RAD51AP2, EIF3K, TDRD9, ZNHIT3, ZNF250, HIPK4, ACE2, IL25, LAMA4, SNTB2, SH3BGRL2, DBR1, CPNE4, SLCO4A1, PEX26, NAT8, HNRNPH2, MYOM2,
EPC1, EPPIN, INPP5B, JARID2, HELQ, MRPS18C, TOMT, P2RY12, CTNNA1, OR5F1, FMOD, SLC25A27, CLSTN1, ZC3H7B, TM9SF3, SRSF4, ZNF446, AMBRA1, ARSG, SLC16A6, MPG, ELOF1, RPL3, RAB3GAP1, TMEM8B,
TMEM230, IL22, EIF3E, STX19, MTMR2, NUDCD2, PTGES3L, RUNDC1, S100A3, GNAT3, SMYD3, MED7, PDCD2L, HSPA9, CKM, OR52N2, PHF5A, GRIN2D, POLA2, POC5, AKAP11, UBE2Q2, COA6, SMOX, OR52H1,
MTMR3, TIPE2, IL17F, LATS2, GANC, CLDN7, KDM4B, TMEM94, GPR22, UBA7, EXOC2, OR52J3, CLPTM1L, USP9Y, GFRAL, PQBP1, TIMM17B, LPAR6, MRPL24, SGCG, AATF, OR10S1, IFT74, GUCA1B, CPT1A,
SNX32, RPS6KA6, UTY, NEK4, SLC10A5, ANP32B, HLA-DMB, MGP, PCDHA1, OR4F15, M1AP, TAF4B, RPL36A, CALB1, TEP1, MRPL9, MYCT1, CATSPERB, NMT1, DCAKD, TAC3, ZBTB24, PGAM4, MYCBP, THBS2,
GDNF, B4GALT4, RPS23, GPER1, MICA, ZNF605, PROX1, TIMM22, PCBD2, GCLM, DPP10, PLA2G1B, SRARP, MT3, TEAD2, YIPF4, ESR2, RPRML, SKA2, SYCE2, SERINC2, INTS3, PIGS, THOC5, WDR47,
PNPLA3, TMED2, XIAP, TTPAL, UBE2C, SLC17A6, SUCLG1, OR9Q2, ABCD4, WDR5B, ITIH4, LY9, ITK, SAT2, MMD2, HDHD5, RPL35A, EGR1, GAP43, NDUFB11, OR6A2, CCDC3, COMMD1, PRR14L, ZNF770,
MTERF1, OR4L1, AMPD1, HSBP1L1, PELI2, TNFRSF4, UBE2A, SLC39A3, PP2D1, SLC5A8, RNF122, TTLL9, ABCC4, DNASE2, SLC60A2, ESR1, PRDX5, ADM2, GSPT2, E2F6, SSBP1, SPCS3, RBM17, ACBD5, VAMP4,
PPIL4, AGBL2, PCDHB16, SAXO5, CLDND2, PHOX2B, ZBTB12, TMT1A, BPIFA3, TRIM44, DHRS7C, ASB12, TSPYL4, CIMIP1, GPR18, STARD5, CSTPP1, SPATA9, PYDC1, RIDA, GBA1, MYH13, PRRX1, PRSS16, BTBD6,
NDST3, DEFB110, BICDL2, HESX1, DNAJC18, PTK2, NFAT5, CPA4, B4GALT7, RAB30, IGSF8, PCDHB3, KCTD11, OR6N2, LY86, NALCN, APOC4, GZMK, MS4A12, DNTT, BUB3, ASCL3, SCN4A, CAMK4, TSPAN13,
SMIM31, AKNAD1, COPZ1, PDCD2, CRYGB, FBXO27, DACH2, TGM4, USP25, SPATA7, OR2L8, DHFR, PLCXD2, MEPE, PCDHB12, OR5D14, IDI2, CPLANE2, VLDLR, TBC1D31, THAP2, ZNF750, XRCC4, ZNF569, ZMYND15,
SIAH3, WDR18, CNOT10, SDHAF4, HAAO, TRAPPC13, SHLD3, NANOS1, SRSF6, PYCR2, EBPL, DIDO1, TENT5D, TAS2R4, DAD1, SLC14A2, DOCK3, PCDHGA1, BBOX1, TBC1D19, ESPL1, HNMT, PCDHGA3, GPC5, EFCAB10,
ADGRL3, SNX9, FABP9, TMEM217B, HAL, CTDSP1, SCN3A, ADAMTS9, SRL, SPATA16, PATE3, SF3B4, OR4C45, ARL9, GPR37, TSC22D4, TRIM28, DNAJC28, ABITRAM, GRAMD1C, KRT39, TBL3, NUDT9, NRIP2, KCTD15,
LCE5A, ANKRD22, PRCP, DDIAS, ILDR1, STX8, NAF1, VGLL3, CCN6, PLA2G4C, ENPP5, LNP1, KRABD3, TMEM252, NUP214, ANG, FAM120B, POLR1F, HDAC4, LTBP4, CDK16, ZNF648, TARS1, KAT7, GOLPH3L,
ATP13A5, NUP133, RORA, RBM12B, NEK3, IRF9, PLP2, RAD9B, VPS29, RAB5A, MIOX, GALNT2, VWC2L, RBMXL1, TMEM63C, RPL22L1, TESPA1, KLK14, ASZ1, HECA, ZAN, SNRNP35, MAN1A1, SLC28A2, MOSPD2,
LDB2, TRAK2, STRADB, ADH1B, OR52K2, ABCB8, CHAD, GPR142, SLC35A2, ALG1, ABHD14B, CPAP, CLASP1, IL13RA2, ACTRT3, WDR43, MAP3K14, VSIG1, TEX46, NKIRAS1, ODR4, ATG4B, GJB1, MRPS15, TMEM45A,
SLC28A3, TARBP2, NADK2, SLF1, RIT2, SLC36A2, RGMA, PDE7B, DUS3L, AS3MT, SLC36A1, CXCR6, CCDC191, ZBTB16, RABEP2, NUP155, MTURN, NMNAT3, TMEM68, RSPRY1, PSME3IP1, STEEP1, CUL2, WASH8P, TAF8,
CALML5, OOSP1, GRPR, SIRT7, SH3D19, PEX13, PKM, AKIP1, DENND2B, FAM90A19, NAT10, EBAG9, ACTL9, AADACL3, ADGRF4, SLC26A5, OR2B6, BUD13, WRN, RGS1, PARD3, SNAPC2, ZDHHC7, PDCD11, CFAP58,
ASPSCR1, CORIN, TBL2, NMS, MICAL1, TMPRSS11E, ACRBP, SCAND1, ATCAY, KMT5C, WDR4, NDUFV3, NDRG2, ABCB11, MCM6, ISG15, TCAIM, IRAK1BP1, NEXN, BOLA3, SPATA13, CDKL4, LIPI, COQ3, PLIN1,
CREBRF, GDAP1, DNAJC10, VPREB1, TOP3B, GPR87, HDAC9, UGDH, GABRG2, OR51C1, RASGRP2, SRP9, CEL, MIGA2, SAMD8, DAND5, SYCE1, TXNL4A, STK31, KLF8, COA4, TFAP2B, TCIM, CEP295, IARS1,
LPAR2, DENND4A, AGPS, ZC3H8, BTBD18, DYM, PDPR, NPR2, ZKSCAN1, MFSD8, SRY, SDF2L1, COLEC10, POLR1E, ATG4C, BRK1, OPRK1, PPEF1, ARL6, HP1BP3, KRTAP5-2, OR4C5, TBC1D14, VWA3B, AMIGO2,
PCED1B, PCDHGB5, P4HA2, CASP14, ERICH1, OCM, SYNDIG1, AOX1, ALG13, CFH, AK1, EPX, NOSIP, TDP2, CCDC83, KCTD20, BDH1, PSEN1, LTV1, NR1I3, STRN4, NABP1, CCL7, SLC22A6, OGFOD1,
SNAPC5, COPS4, SPTBN2, SECTM1, MINAR2, ZDHHC18, SMIM44, MTERF2, PRR18, RFX8, ULK3, PGLYRP2, BRCA2, RPA3, UMAD1, GPR156, SKAP1, TNMD, LRRN3, TNRC6B, SLC16A3, TUBGCP5, MEGF10, LCN8, OR9A2,
GRIA2, GLRA2, POGZ, ASTE1, NEK11, TRPV2, STX17, TAFA1, CCDC93, LIM2, DSG4, HOXB9, MOB1A, GABRP, OR51I2, TDRD7, NUDT17, DCAF7, MEF2C, TMOD1, SPAG4, DOLPP1, CCDC91, PCDHGC3, ATP10B,
TP53RK, BOLA2B, COG1, PHF23, IKBKB, FSD2, ID2, TMEM185A, GJA3, IQUB, ST8SIA3, HSD17B1, DHRS7, PCDHGA9, ZNF551, MESP2, AEN, CCDC9, ZNF512, IL6, SLC9C1, RNASEH1, METTL9, YPEL1, LGALSL,
TIMP4, TXNDC12, SLC7A3, CAP1, ERICH5, PPID, LRTM1, RPS7, EIF3F, SERPINB8, PTPRK, SPAG17, TEFM, ISOC2, SPESP1, TNFSF9, CLCNKA, SH2D1B, KCTD6, AFF1, NIN, HTATSF1, MAML3, TIMELESS, TRIM33,
ZNF334, LASP1, NUP35, TCP1, KRT34, SLC4A5, MALSU1, CAPN6, ADAM21, PDILT, TMED5, ACTA2, KNG1, STAG2, CTSK, NPB, TM9SF4, ZNF260, MYOF, CHAC2, RBM7, OR1D2, AGBL3, TARM1, JAM2,
EFCAB14, ATP9B, NUS1, LARP4B, CNTN1, TVP23C-CDRT4, GRM5, CDR2, GFRA3, INCENP, HPS5, MTERF4, CTSO, ANKFY1, PDLIM3, LPCAT3, LSM5, HOXD8, OGDHL, DPEP2, VIT, ERCC1, CHCHD3, MMP14, TEX13B,
GOLGA4, UBE4A, TMEM134, BICRAL, RABGGTB, ALDOC, PPCDC, NECTIN3, ACLY, SLAIN1, ABT1, IFRD2, FANCC, SPNS1, AHSP, PARK7, CFAP299, GARIN1B, STX18, AASS, TOMM22, ABCB7, DEGS1, CCND3, NECAP1,
KCTD3, CCL17, STIP1, LINC02560, SIN3A, GPR119, CENPW, MYH14, TLE6, PNO1, ARHGAP9, CCDC22, SHARPIN, MAF1, ADAMTS20, SSBP4, SYTL2, KIF24, MAGEB5, IMPACT, COMMD2, TECRL, GML, DYNC2I2, OR13D1,
UBE2S, BAG1, CLPP, OR51L1, PSAT1, SMARCAD1, DPYSL5, CEP41, SLC29A4, PERM1, PLA2G5, RPL10L, MLF2, EVX1, CDC25C, RNF5, EEF2, AUTS2, HDGF, CXCL3, SPINK4, EIF4EBP3, ZNF22, CCNDBP1, WDR73,
ZNF436, SATB2, PEDS1, FCER1A, OR2K2, RRM1, POU1F1, ARL14EP, TANK, PCDHGB4, GNPNAT1, PNKD, MAPK10, DMD, FBXL4, PLPP5, CPNE2, ISCA1, WDR38, NAP1L5, MAPK1IP1L, SLCO2A1, MAGOHB, APOB, DEFB113,
FCHSD2, TWSG1, CNTN6, AARS1, CA2, FAM32A, CCBE1, PDXP, FAM50B, MRPS10, TPTE, P4HA1, DCPS, STX16, OR51G2, HEY2, EID2B, EID1, SFXN1, NSMF, SMTN, XPNPEP3, COLEC11, CR1, ITGAD,
ST7L, TCEA3, FYTTD1, RUBCN, GPT2, MAGI3, KLF17, IPCEF1, TEX36, SLC5A2, DDX3Y, SELE, RPEL1, MTX3, TRPM8, EIF4A2, HJURP, HDDC2, LARP4, FA2H, POU2F2, ABCA8, NRAS, PTDSS1, MTERF3,
TMX1, TRPC7, POU6F2, ZBTB5, FAM174B, ACTR5, CLEC5A, ADGRV1, PDSS1, GNA12, CATSPERT, LMTK2, MINDY4, KLHL32, JADE1, KAT8, SERTM2, CDC37, METRNL, PRKAG2, IKZF2, TPRG1, TMCO5A, CERS6, KRT24,
C8A, DBX1, SERF1A, DUSP10, CGRRF1, PCDH18, DDI2, RNASEH2A, PRDX2, ST3GAL5, HLTF, COL5A2, HSPBAP1, GSTM3, DUSP4, TMEM184C, LUM, RPS20, ARK2C, RLBP1, TNRC18, UNC80, GUCY2F, CACYBP, PRR5L,
PRPH2, CPA2, TXK, NCBP1, ENPP1, TMEM248, CKMT1B, CRTAM, ABCE1, ANAPC10, RBM24, PCSK7, CCDC62, BSX, FTH1, PHTF1, SEL1L, LYZL6, CAPNS2, ID3, APOBEC4, ELMOD3, RETSAT, CUZD1, AP5M1,
OR51E2, SAMD15, KRT2, TEX22, PEX16, HSPB6, DEFB132, ANXA9, ZKSCAN5, MBNL2, LRRTM3, CABIN1, HSDL1, DNAAF1, IL1B, AHNAK, MAP9, MSH5, GP2, RTCA, ZIC3, CLU, PDP2, USH2A, MZB1,
COX5A, DDX27, CPB2, UBE3A, MAGIX, ENSA, CCDC88C, CCNYL1, SLC16A13, FOXL1, NFKBIE, SSU72, DNAJC24, TNNI3, PLIN2, AKAP9, DTYMK, PTGER2, SLC2A12, APOM, SMCO1, MPEG1, MICU2, KDM2B, OTX2

Link: https://ncbi.nlm.nih.gov/gene/15398
